GO term: orotidine-5'-phosphate decarboxylase activity
Species: Danio rerio
Database: Gene Ontology annotations
Description: Catalysis of the reaction: H+ + orotidine 5'-phosphate = CO2 + UMP.
Identifier: GO:0004590
Parent terms: is a carboxy-lyase activity
Aspect: molecular function
Evidence codes: IBA biological aspect of ancestor; IEA electronic annotation

Genes annotated directly (1):
- umps (uridine monophosphate synthetase): enables, IEA; IBA
